small molecule transport: increased (ATP)
Saccharomyces cerevisiae S288C, Saccharomyces Genome Database phenotype annotations

Parent terms: is a small molecule transport: increased

Genes whose perturbation gives this phenotype (1):
- SAC1 (phosphatidylinositol-3-phosphatase SAC1): unspecified, classical genetics, microsomal membrane ATP transport PMID:11792713
